Organism: Rattus norvegicus
Source: Alliance of Genome Resources disease annotations
Evidence codes: IEA electronic annotation

Associated genes (7):
- Myo1a (myosin IA): implicated via orthology, IEA based on MYO1A (Hsa)
- Stx3 (syntaxin 3): implicated via orthology, IEA based on STX3 (Hsa)
- Wnt2b (Wnt family member 2B): implicated via orthology, IEA based on WNT2B (Hsa)
- Acsl5 (acyl-CoA synthetase long-chain family member 5): implicated via orthology, IEA based on ACSL5 (Hsa)
- Plvap (plasmalemma vesicle associated protein): implicated via orthology, IEA based on PLVAP (Hsa)
- Percc1 (proline and glutamate rich with coiled coil 1): implicated via orthology, IEA based on PERCC1 (Hsa)
- Grwd1 (glutamate-rich WD repeat containing 1): implicated via orthology, IEA based on GRWD1 (Hsa), grwd1 (Dre)

Further genes annotated to more specific terms (11):
Cdc42, Dgat1, Epcam, Gucy2c, Myo5a, Myo5b, Myo5c, Neurog3, Slc26a3, Slc9a3, Spint2

Disease: congenital diarrhea
A diarrhea that is characterized by frequent loose or liquid bowel movements where the disease is present from birth.
Identifier: DOID:0060774
Parent terms: is a physical disorder; is a diarrhea
Child terms with annotated genes: congenital secretory chloride diarrhea 1 (1); microvillus inclusion disease (4); congenital diarrhea 5 with tufting enteropathy (1); congenital secretory sodium diarrhea 8 (1); congenital diarrhea 7 with exudative enteropathy (1); congenital malabsorptive diarrhea 4 (1); congenital diarrhea 6 (1); congenital secretory sodium diarrhea 3 (1)
